Gene class: Elevated expression in pancreas (tissue (protein))
Species: Homo sapiens
Database: Human Protein Atlas

Genes (500):
- ABAT: (group enriched, 568582083.0 Intensity)
- ABHD2: (group enriched, 369344.0 Intensity)
- ACE2: (group enriched, 19350961.8 Intensity)
- ACSM6: (tissue enriched, 11403.7 Intensity)
- AGA: (tissue enhanced, 56773851.3 Intensity)
- ALDH18A1: (group enriched, 137885626.3 Intensity)
- ALDH1A1: (group enriched, 2066952885.5 Intensity)
- ALG12: (tissue enhanced, 832502.7 Intensity)
- ALG14: (group enriched, 30466.8 Intensity)
- ALG3: (group enriched, 31301.5 Intensity)
- ALG6: (tissue enhanced, 3266482.8 Intensity)
- ALG8: (group enriched, 111412.9 Intensity)
- ALG9: (group enriched, 3404970.7 Intensity)
- ALKBH3: (group enriched, 14780.1 Intensity)
- ALKBH7: (group enriched, 828104.2 Intensity)
- ALMS1: (tissue enriched, 4821399.5 Intensity)
- AMY2A: (tissue enriched, 4295702774.4 Intensity)
- AMY2B: (tissue enriched, 105879832.2 Intensity)
- ANGEL1 (angel homolog 1): (tissue enriched, 9072.3 Intensity)
- ANKK1: (group enriched, 8179911.1 Intensity)
- ANKRD53: (tissue enriched, 34296.2 Intensity)
- ANXA4: (tissue enhanced, 1490358751.4 Intensity)
- AQP8: (tissue enriched, 2267335.0 Intensity)
- AQR: (group enriched, 18329964.8 Intensity)
- ARHGAP10: (tissue enriched, 4253532.2 Intensity)
- ARHGEF16: (tissue enhanced, 10653095.0 Intensity)
- ARL5A (ARF like GTPase 5A): (tissue enhanced, 1175785.5 Intensity)
- ARSL: (group enriched, 17369694.9 Intensity)
- ASNS: (group enriched, 41726294.4 Intensity)
- ATAD1: (tissue enhanced, 27378964.5 Intensity)
- ATG4A: (tissue enhanced, 1108614.1 Intensity)
- ATP13A5: (group enriched, 5816207.9 Intensity)
- ATRAID: (group enriched, 3633820.9 Intensity)
- ATXN1L: (tissue enhanced, 185082.1 Intensity)
- B3GALNT1: (tissue enriched, 1324912.8 Intensity)
- B3GALNT2: (tissue enriched, 3201821.9 Intensity)
- B3GNT2: (group enriched, 609348.3 Intensity)
- B3GNT7: (tissue enriched, 34826.7 Intensity)
- B4GALT7: (tissue enhanced, 173995.3 Intensity)
- BACE1 (beta-secretase 1): (group enriched, 268020.0 Intensity)
- BANF2: (tissue enriched, 227591.9 Intensity)
- BAZ2B: (group enriched, 1187837.6 Intensity)
- BCAT1: (tissue enriched, 85919280.1 Intensity)
- BCAT2: (tissue enhanced, 122150270.6 Intensity)
- BCL2L15 (BCL2 like 15): (group enriched, 5889858.8 Intensity)
- BCL9: (tissue enriched, 269748.5 Intensity)
- C11orf52 (chromosome 11 open reading frame 52): (tissue enriched, 2134979.9 Intensity)
- C2CD5: (tissue enhanced, 15848169.3 Intensity)
- CABP4: (tissue enriched, 718218.9 Intensity)
- CACNA2D4: (group enriched, 2942608.0 Intensity)
- CAPN6: (group enriched, 2278024.8 Intensity)
- CARNMT1: (tissue enhanced, 24210.7 Intensity)
- CCDC18: (tissue enhanced, 1610634.0 Intensity)
- CCNYL1: (tissue enhanced, 1210100.5 Intensity)
- CD33: (group enriched, 515845.8 Intensity)
- CDCP1: (group enriched, 629826.1 Intensity)
- CDKAL1: (tissue enhanced, 387656.7 Intensity)
- CEL: (tissue enriched, 3054049393.1 Intensity)
- CELA2A: (tissue enriched, 1006272280.2 Intensity)
- CELA2B: (tissue enriched, 55015304.9 Intensity)
- CELA3A: (tissue enriched, 624239795.1 Intensity)
- CELA3B: (tissue enriched, 308256804.9 Intensity)
- CEP350: (group enriched, 5928663.5 Intensity)
- CEP41: (group enriched, 3428782.0 Intensity)
- CFTR: (group enriched, 6267110.3 Intensity)
- CHD9: (tissue enriched, 119848.8 Intensity)
- CHID1: (tissue enriched, 50051220.5 Intensity)
- CHKA: (group enriched, 1180206.9 Intensity)
- CHMP4C (charged multivesicular body protein 4C): (tissue enhanced, 3059220.4 Intensity)
- CHN2: (group enriched, 2186204.2 Intensity)
- CISD2: (group enriched, 12713474.2 Intensity)
- CLCNKB: (group enriched, 1173968.2 Intensity)
- CMTM4: (group enriched, 2683543.9 Intensity)
- COCH: (group enriched, 2222207.5 Intensity)
- COIL: (group enriched, 457387.0 Intensity)
- COMTD1: (tissue enhanced, 1351006.2 Intensity)
- COQ8B: (tissue enhanced, 3390.2 Intensity)
- CPA1: (tissue enriched, 2585492917.9 Intensity)
- CPA2: (tissue enriched, 1426065789.5 Intensity)
- CPB1: (tissue enriched, 3785392309.5 Intensity)
- CPE: (tissue enhanced, 108276040.3 Intensity)
- CRACR2B: (group enriched, 221665.8 Intensity)
- CRAT: (tissue enhanced, 164873122.4 Intensity)
- CRELD2: (tissue enriched, 6214555.7 Intensity)
- CRYBG3: (tissue enriched, 8270894.2 Intensity)
- CTR9: (tissue enriched, 5183219.3 Intensity)
- CTRB1: (tissue enriched, 22352256.2 Intensity)
- CTRB2: (tissue enriched, 67545179.1 Intensity)
- CTRC: (tissue enriched, 518517965.4 Intensity)
- CTRL: (tissue enriched, 163821452.2 Intensity)
- CUZD1: (tissue enriched, 47149846.6 Intensity)
- CWC22: (tissue enriched, 9051299.0 Intensity)
- CYLC2: (tissue enriched, 71185.8 Intensity)
- CYP7B1: (group enriched, 2242924.9 Intensity)
- DAD1: (tissue enhanced, 7635620.1 Intensity)
- DCAF15: (tissue enriched, 68415.3 Intensity)
- DCAF5: (group enriched, 2939616.1 Intensity)
- DDHD2: (tissue enhanced, 11712298.3 Intensity)
- DDOST: (tissue enhanced, 319720950.4 Intensity)
- DDX19B: (tissue enhanced, 450586.6 Intensity)
- DDX51: (tissue enhanced, 555435.1 Intensity)
- DDX53: (tissue enriched, 384028.4 Intensity)
- DHRS4: (group enriched, 18370490.5 Intensity)
- DHX32: (tissue enhanced, 1253143.8 Intensity)
- DHX40 (DEAH-box helicase 40): (group enriched, 58912.9 Intensity)
- DIP2A: (tissue enhanced, 5262523.8 Intensity)
- DIS3: (group enriched, 4226699.3 Intensity)
- DKC1: (tissue enhanced, 61476875.1 Intensity)
- DMRT2 (doublesex and mab-3 related transcription factor 2): (tissue enriched, 15162709.8 Intensity)
- DNAH17: (group enriched, 678071.7 Intensity)
- DNAJB11: (tissue enhanced, 79151365.2 Intensity)
- DNAJB9: (group enriched, 336418.4 Intensity)
- DNAJC3: (tissue enhanced, 155412405.1 Intensity)
- DNMT1 (DNA methyltransferase 1): (tissue enriched, 21506296.2 Intensity)
- DOCK1: (group enriched, 10699701.3 Intensity)
- DPEP1: (group enriched, 569722774.0 Intensity)
- DUSP16: (tissue enriched, 1237635.7 Intensity)
- EED: (group enriched, 1101952.7 Intensity)
- EEF1G (eukaryotic translation elongation factor 1 gamma): (tissue enhanced, 600521763.5 Intensity)
- EFCAB14: (group enriched, 1235086.0 Intensity)
- EI24: (group enriched, 3438055.2 Intensity)
- EIF2AK3: (group enriched, 2977592.4 Intensity)
- EIF2S3: (tissue enhanced, 71025423.3 Intensity)
- ELAPOR1: (group enriched, 53835646.8 Intensity)
- EMC10 (ER membrane protein complex subunit 10): (tissue enhanced, 9496653.3 Intensity)
- ENPP1: (tissue enhanced, 185655619.5 Intensity)
- ENTPD7: (group enriched, 157731.7 Intensity)
- EPHX1: (group enriched, 727253219.8 Intensity)
- ERFL: (tissue enriched, 4841987.4 Intensity)
- ERGIC2: (group enriched, 15591380.3 Intensity)
- ERO1B: (tissue enriched, 47693047.8 Intensity)
- ERP27: (tissue enriched, 239556301.1 Intensity)
- ESRP2: (group enriched, 356088.2 Intensity)
- ESRRB: (tissue enhanced, 626829.7 Intensity)
- FAAH2: (tissue enriched, 2441.5 Intensity)
- FAM174B: (group enriched, 1186234.8 Intensity)
- FAM186A: (tissue enriched, 3816304.3 Intensity)
- FAM186B: (group enriched, 26351788.7 Intensity)
- FAM3A: (tissue enriched, 344558.0 Intensity)
- FAM3B: (group enriched, 11461604.7 Intensity)
- FAM50B: (group enriched, 544032.2 Intensity)
- FAU: (tissue enhanced, 183754998.8 Intensity)
- FBXO28: (group enriched, 61743.4 Intensity)
- FCRLB: (tissue enriched, 11090.1 Intensity)
- FGL1: (tissue enriched, 15973261.7 Intensity)
- FHDC1: (tissue enriched, 3348971.7 Intensity)
- FHIP1A: (group enriched, 86971.3 Intensity)
- FICD: (tissue enriched, 305963.4 Intensity)
- FKBP11: (group enriched, 169760700.3 Intensity)
- FLRT2: (tissue enhanced, 5500762.7 Intensity)
- FMO1: (group enriched, 3696321.7 Intensity)
- FNIP2: (tissue enriched, 4505377.2 Intensity)
- FPGT: (tissue enhanced, 1909517.4 Intensity)
- FRAS1: (group enriched, 10921177.2 Intensity)
- FRMD7 (FERM domain containing 7): (tissue enriched, 4833970.2 Intensity)
- FTSJ1: (tissue enhanced, 1967272.3 Intensity)
- FUNDC2: (tissue enhanced, 16212529.3 Intensity)
- FXR2: (group enriched, 24726158.9 Intensity)
- GALNT11: (tissue enriched, 975046.5 Intensity)
- GALNT2: (tissue enhanced, 214227308.0 Intensity)
- GAR1: (tissue enhanced, 23604191.2 Intensity)
- GATM: (tissue enriched, 2955156470.9 Intensity)
- GCAT (glycine C-acetyltransferase): (group enriched, 8443678.3 Intensity)
- GCG: (tissue enriched, 55686025.3 Intensity)
- GFPT1: (tissue enhanced, 167639165.6 Intensity)
- GGT6: (group enriched, 13953.8 Intensity)
- GGT7: (group enriched, 4060159.7 Intensity)
- GLUD2: (group enriched, 846559.8 Intensity)
- GMPPA: (tissue enhanced, 77428474.0 Intensity)
- GMPPB: (tissue enhanced, 71467784.0 Intensity)
- GOLGA8O: (tissue enriched, 15584612.8 Intensity)
- GP2: (tissue enriched, 467018071.3 Intensity)
- GPHA2: (tissue enriched, 318138.2 Intensity)
- GPR108: (group enriched, 478457.0 Intensity)
- GPR84: (tissue enriched, 488497.4 Intensity)
- GPT2: (tissue enhanced, 4221823.1 Intensity)
- GRB14: (group enriched, 547078.4 Intensity)
- GSTA1: (group enriched, 459941788.1 Intensity)
- GSTA2: (group enriched, 134279358.9 Intensity)
- GSTA4: (tissue enhanced, 8738088.4 Intensity)
- GTF2E2: (group enriched, 694033.8 Intensity)
- GTPBP8: (group enriched, 16683.3 Intensity)
- HDLBP: (group enriched, 285859457.0 Intensity)
- HKDC1: (group enriched, 3631575.7 Intensity)
- HLA-G: (tissue enriched, 2311551.9 Intensity)
- HSD17B8: (group enriched, 23298957.0 Intensity)
- HSPA5: (tissue enriched, 8682461670.6 Intensity)
- HYOU1: (tissue enhanced, 408049415.4 Intensity)
- IFRD1: (group enriched, 193332.2 Intensity)
- IFRD2: (tissue enhanced, 414106.9 Intensity)
- IFT57: (tissue enriched, 24300031.3 Intensity)
- IGHV4-30-2: (tissue enhanced, 37732822.8 Intensity)
- IGLC2: (tissue enhanced, 88731937.7 Intensity)
- IGLV5-37: (group enriched, 224891.6 Intensity)
- IL21: (group enriched, 1845287.9 Intensity)
- IL22RA1: (tissue enriched, 964076.9 Intensity)
- IMPA2: (tissue enriched, 80563504.9 Intensity)
- INTS7: (group enriched, 80690.1 Intensity)
- KANK4: (group enriched, 8637788.7 Intensity)
- KCNJ5: (tissue enriched, 2273820.4 Intensity)
- KCNMB3 (potassium calcium-activated channel subfamily M regulatory beta subunit 3): (tissue enriched, 11741.2 Intensity)
- KCTD14: (tissue enriched, 51753688.2 Intensity)
- KEL: (tissue enhanced, 2091663.3 Intensity)
- KIAA1671 (KIAA1671): (group enriched, 2437421.0 Intensity)
- KIF1C: (tissue enriched, 3980225.5 Intensity)
- KIF6: (tissue enriched, 4727.4 Intensity)
- KIF9: (tissue enriched, 902557.3 Intensity)
- KLC3: (group enriched, 3750125.9 Intensity)
- KLHL24: (tissue enhanced, 882972.3 Intensity)
- KLK1: (group enriched, 97574946.7 Intensity)
- KLK8: (tissue enriched, 1226525.9 Intensity)
- KMT5A: (tissue enriched, 531063.0 Intensity)
- KRR1: (tissue enhanced, 1932575.5 Intensity)
- LGALS2: (group enriched, 143093460.8 Intensity)
- LIG4: (tissue enriched, 1735752.5 Intensity)
- LMAN2 (lectin, mannose binding 2): (tissue enhanced, 206708437.8 Intensity)
- LMF2: (tissue enhanced, 10913981.6 Intensity)
- LRP11: (tissue enriched, 1762163.0 Intensity)
- LRP2 (LDL receptor related protein 2): (group enriched, 54757430.0 Intensity)
- LRRC32: (tissue enhanced, 2895819.3 Intensity)
- LRRC59: (group enriched, 162678754.8 Intensity)
- LRRK1: (group enriched, 15775891.4 Intensity)
- LSG1: (tissue enhanced, 8676482.9 Intensity)
- MAGI2 (membrane associated guanylate kinase, WW and PDZ domain containing 2): (group enriched, 11222285.6 Intensity)
- MANF: (tissue enhanced, 197016865.3 Intensity)
- MAST3: (group enriched, 1034085.0 Intensity)
- MCUR1: (tissue enhanced, 2292792.4 Intensity)
- MEIS1: (tissue enhanced, 9758624.2 Intensity)
- MGAT2: (tissue enhanced, 5404401.1 Intensity)
- MGAT4A (alpha-1,3-mannosyl-glycoprotein 4-beta-N-acetylglucosaminyltransferase A): (group enriched, 669922.1 Intensity)
- MKNK1: (tissue enriched, 18494438.9 Intensity)
- MMP12: (tissue enriched, 7400509.4 Intensity)
- MOGS: (tissue enhanced, 182577871.6 Intensity)
- MOV10L1: (tissue enriched, 435030.2 Intensity)
- MRPL27: (group enriched, 1378648.6 Intensity)
- MRPL40: (tissue enhanced, 9504239.2 Intensity)
- MRPS9: (tissue enhanced, 7001295.4 Intensity)
- MS4A4A: (group enriched, 16729.4 Intensity)
- MSI1: (group enriched, 90127.6 Intensity)
- MTHFD2: (group enriched, 3212518.6 Intensity)
- MTIF3: (tissue enriched, 624369.2 Intensity)
- MUC1: (tissue enhanced, 28224697.1 Intensity)
- NCLN: (tissue enhanced, 65458511.9 Intensity)
- NDUFAF5 (NADH:ubiquinone oxidoreductase complex assembly factor 5): (group enriched, 8296017.3 Intensity)
- NEURL4: (group enriched, 315824.0 Intensity)
- NME6: (group enriched, 17480.7 Intensity)
- NOL9: (group enriched, 790945.8 Intensity)
- NOS1 (nitric oxide synthase 1): (group enriched, 1271320.2 Intensity)
- NPTX2: (group enriched, 9885335.3 Intensity)
- NR2E1: (tissue enriched, 1526464.7 Intensity)
- NR5A2: (tissue enriched, 147190.3 Intensity)
- NUDT18: (tissue enriched, 3790750.7 Intensity)
- ORC5: (tissue enhanced, 529244.6 Intensity)
- OSTC: (tissue enhanced, 47475882.2 Intensity)
- OTC: (group enriched, 67847019.7 Intensity)
- P4HB: (tissue enhanced, 7865550654.3 Intensity)
- PABPC1L (poly(A) binding protein cytoplasmic 1 like): (tissue enriched, 351738.0 Intensity)
- PAPPA: (tissue enhanced, 807468.8 Intensity)
- PARD3: (tissue enhanced, 38806262.3 Intensity)
- PARG: (tissue enriched, 1396972.7 Intensity)
- PCDHGA6: (tissue enriched, 19198.7 Intensity)
- PCSK1: (group enriched, 13546662.4 Intensity)
- PDGFA: (tissue enriched, 521240.7 Intensity)
- PDIA2: (tissue enriched, 4061565926.7 Intensity)
- PDIA4: (tissue enriched, 3394873722.2 Intensity)
- PDIA6: (tissue enriched, 1091945673.0 Intensity)
- PDP2: (group enriched, 153897.8 Intensity)
- PEX1: (group enriched, 2618077.6 Intensity)
- PGAP4: (group enriched, 246478.6 Intensity)
- PGM3: (tissue enhanced, 116838960.7 Intensity)
- PHF1: (group enriched, 1582092.4 Intensity)
- PIGN: (group enriched, 5279698.0 Intensity)
- PIK3C2A: (tissue enriched, 4955668.8 Intensity)
- PIP4P1 (phosphatidylinositol-4,5-bisphosphate 4-phosphatase 1): (tissue enhanced, 1185382.2 Intensity)
- PIWIL3: (group enriched, 5770230.2 Intensity)
- PKP4: (tissue enriched, 266857240.0 Intensity)
- PLA2G1B: (tissue enriched, 179893026.5 Intensity)
- PLCH1: (group enriched, 1030964.0 Intensity)
- PLEKHG3: (tissue enriched, 2403181.8 Intensity)
- PNLIP (pancreatic lipase): (tissue enriched, 3224785754.0 Intensity)
- PNLIPRP1: (tissue enriched, 88912457.2 Intensity)
- POFUT2: (tissue enriched, 13084781.0 Intensity)
- POMGNT1: (tissue enhanced, 365369.6 Intensity)
- PPM1H: (group enriched, 24699100.9 Intensity)
- PPP1R10: (group enriched, 2283829.3 Intensity)
- PPP1R37: (tissue enhanced, 1199324.7 Intensity)
- PPP4R2: (tissue enriched, 15194085.0 Intensity)
- PRDX4: (group enriched, 1652802360.6 Intensity)
- PRORP: (tissue enhanced, 1026457.9 Intensity)
- PRSS1: (tissue enriched, 1355159128.4 Intensity)
- PRSS2: (tissue enriched, 913130852.6 Intensity)
- PRSS3: (tissue enriched, 138008834.0 Intensity)
- PRXL2A (peroxiredoxin like 2A): (group enriched, 22541723.9 Intensity)
- PSAT1: (tissue enhanced, 232127089.1 Intensity)
- PTDSS2: (group enriched, 1683070.4 Intensity)
- PTPN3: (tissue enriched, 953110.2 Intensity)
- PTRH1: (tissue enhanced, 3800911.1 Intensity)
- PYCR1: (group enriched, 22083629.5 Intensity)
- QPCT: (group enriched, 3134910.8 Intensity)
- QRICH2: (tissue enriched, 10226.4 Intensity)
- RAB19: (group enriched, 74848.2 Intensity)
- RAB2B: (tissue enhanced, 9826771.8 Intensity)
- RACK1: (tissue enhanced, 496694560.4 Intensity)
- RBM27: (group enriched, 1518701.4 Intensity)
- RBM28: (tissue enhanced, 3292766.7 Intensity)
- RBM7: (group enriched, 8482388.8 Intensity)
- RBP7: (tissue enhanced, 7714114.2 Intensity)
- RBPJL (recombination signal binding protein for immunoglobulin kappa J region like): (tissue enriched, 94868.6 Intensity)
- RCE1: (tissue enriched, 367935.3 Intensity)
- REG1A: (tissue enriched, 818798436.2 Intensity)
- REG1B: (tissue enriched, 14891948.6 Intensity)
- REL: (group enriched, 3105489.1 Intensity)
- RELCH: (group enriched, 11148671.7 Intensity)
- RFC2: (group enriched, 2195443.0 Intensity)
- RFESD: (tissue enhanced, 366030.0 Intensity)
- RNF141: (group enriched, 2276030.1 Intensity)
- RNF40: (tissue enhanced, 15734640.9 Intensity)
- ROGDI: (group enriched, 3794183.3 Intensity)
- RPL10: (tissue enhanced, 139188769.0 Intensity)
- RPL10A: (tissue enhanced, 312203516.0 Intensity)
- RPL11: (tissue enriched, 298788785.4 Intensity)
- RPL12 (ribosomal protein L12): (tissue enhanced, 161411331.1 Intensity)
- RPL13: (tissue enhanced, 673983513.2 Intensity)
- RPL13A: (tissue enhanced, 230692179.9 Intensity)
- RPL14: (tissue enhanced, 163951874.7 Intensity)
- RPL15: (tissue enhanced, 307149373.7 Intensity)
- RPL17 (ribosomal protein L17): (tissue enhanced, 306890229.5 Intensity)
- RPL18: (tissue enhanced, 547859362.3 Intensity)
- RPL18A: (group enriched, 79808286.0 Intensity)
- RPL19: (tissue enhanced, 260738043.9 Intensity)
- RPL21: (tissue enriched, 276160371.4 Intensity)
- RPL22 (ribosomal protein L22): (tissue enriched, 245718810.4 Intensity)
- RPL22L1 (ribosomal protein L22 like 1): (group enriched, 2218476.6 Intensity)
- RPL23: (tissue enhanced, 318084006.0 Intensity)
- RPL23A (ribosomal protein L23a): (tissue enriched, 562905382.6 Intensity)
- RPL26: (tissue enriched, 339901017.1 Intensity)
- RPL26L1: (tissue enhanced, 844684.3 Intensity)
- RPL27: (tissue enhanced, 138315458.4 Intensity)
- RPL27A: (tissue enhanced, 204774309.0 Intensity)
- RPL3: (tissue enhanced, 285137323.6 Intensity)
- RPL30: (tissue enhanced, 57741519.0 Intensity)
- RPL31: (tissue enriched, 323927807.7 Intensity)
- RPL32: (group enriched, 117255065.4 Intensity)
- RPL34: (tissue enhanced, 556658802.6 Intensity)
- RPL35: (tissue enhanced, 83873071.8 Intensity)
- RPL35A: (tissue enriched, 167707222.1 Intensity)
- RPL36A: (tissue enhanced, 72232196.4 Intensity)
- RPL36AL: (tissue enhanced, 49939463.0 Intensity)
- RPL37: (tissue enriched, 4201195.5 Intensity)
- RPL37A: (tissue enhanced, 3754883.7 Intensity)
- RPL38: (tissue enhanced, 90022578.1 Intensity)
- RPL3L: (tissue enriched, 26620854.9 Intensity)
- RPL4: (tissue enhanced, 701306037.7 Intensity)
- RPL5 (ribosomal protein L5): (tissue enriched, 547488426.3 Intensity)
- RPL6: (tissue enhanced, 808283858.6 Intensity)
- RPL7: (tissue enhanced, 842999476.0 Intensity)
- RPL7A: (tissue enhanced, 462477205.9 Intensity)
- RPL7L1: (tissue enriched, 54076460.2 Intensity)
- RPL8: (tissue enriched, 520989508.5 Intensity)
- RPLP0: (tissue enhanced, 319646964.2 Intensity)
- RPN1: (tissue enhanced, 607529767.6 Intensity)
- RPN2: (tissue enhanced, 320384079.9 Intensity)
- RPS11: (tissue enhanced, 200698989.9 Intensity)
- RPS13: (tissue enhanced, 172745585.3 Intensity)
- RPS14: (tissue enhanced, 684610218.7 Intensity)
- RPS15A: (tissue enhanced, 190354123.3 Intensity)
- RPS16: (tissue enhanced, 530248509.8 Intensity)
- RPS18: (tissue enhanced, 689453364.1 Intensity)
- RPS19 (ribosomal protein S19): (tissue enhanced, 546129130.8 Intensity)
- RPS2: (tissue enhanced, 262500630.1 Intensity)
- RPS20: (tissue enhanced, 253859054.4 Intensity)
- RPS23: (tissue enhanced, 136606281.9 Intensity)
- RPS24: (tissue enhanced, 64009415.2 Intensity)
- RPS25: (tissue enhanced, 320688263.9 Intensity)
- RPS27: (tissue enhanced, 93464207.5 Intensity)
- RPS27L: (tissue enhanced, 49212006.2 Intensity)
- RPS29: (tissue enriched, 123991076.8 Intensity)
- RPS3: (tissue enhanced, 532751549.6 Intensity)
- RPS4X: (tissue enhanced, 689553680.1 Intensity)
- RPS5: (tissue enriched, 458273055.2 Intensity)
- RPS7: (tissue enhanced, 231944683.2 Intensity)
- RPS8: (tissue enhanced, 486981793.6 Intensity)
- RPS9: (tissue enhanced, 373733336.9 Intensity)
- RRM1: (group enriched, 16263930.3 Intensity)
- RSAD1: (group enriched, 11189.2 Intensity)
- SAMD3: (tissue enriched, 8344.7 Intensity)
- SARDH: (group enriched, 198701300.0 Intensity)
- SAV1: (group enriched, 64520.1 Intensity)
- SCG3 (secretogranin III): (group enriched, 4712624.3 Intensity)
- SCGB1D1: (tissue enhanced, 2544653.2 Intensity)
- SCLY: (group enriched, 101443344.6 Intensity)
- SDF2L1: (tissue enhanced, 67201316.1 Intensity)
- SEC11C (SEC11 homolog C, signal peptidase complex subunit): (group enriched, 52554305.5 Intensity)
- SEC16B: (group enriched, 1017192.6 Intensity)
- SEC24D: (tissue enhanced, 48211117.3 Intensity)
- SEL1L: (tissue enriched, 39441579.9 Intensity)
- SEMA4G: (group enriched, 542284.7 Intensity)
- SEPTIN12: (tissue enriched, 20836.5 Intensity)
- SERPINI2: (tissue enriched, 111809979.9 Intensity)
- SETD7: (tissue enhanced, 68915008.6 Intensity)
- SEZ6L2: (group enriched, 3253396.6 Intensity)
- SLC12A4: (tissue enhanced, 3939175.0 Intensity)
- SLC12A8: (group enriched, 156183.8 Intensity)
- SLC16A10: (tissue enriched, 13838408.5 Intensity)
- SLC1A5: (tissue enhanced, 10775574.8 Intensity)
- SLC25A22: (group enriched, 5419620.1 Intensity)
- SLC25A45: (tissue enriched, 18147.1 Intensity)
- SLC38A5: (group enriched, 35955527.9 Intensity)
- SLC3A1: (group enriched, 2908903.7 Intensity)
- SLC41A1: (tissue enriched, 1671400.3 Intensity)
- SLC43A1: (tissue enriched, 54318055.4 Intensity)
- SLC4A4: (group enriched, 63985901.8 Intensity)
- SLC8A1: (group enriched, 71886901.8 Intensity)
- SLCO2A1: (group enriched, 92611.5 Intensity)
- SMAD3: (tissue enhanced, 1977138.2 Intensity)
- SMCR8: (group enriched, 809205.7 Intensity)
- SMPDL3B: (tissue enriched, 86688898.2 Intensity)
- SMYD2: (group enriched, 914746.2 Intensity)
- SMYD3: (tissue enhanced, 7484357.5 Intensity)
- SNTA1: (group enriched, 24976844.3 Intensity)
- SNX7: (group enriched, 3126055.8 Intensity)
- SON: (tissue enhanced, 75056995.4 Intensity)
- SORCS1: (group enriched, 1667835.7 Intensity)
- SPAG4: (tissue enriched, 893252.4 Intensity)
- SPATA31F1: (tissue enriched, 26613592.5 Intensity)
- SPCS2: (group enriched, 27158579.1 Intensity)
- SPEN: (group enriched, 6622394.7 Intensity)
- SPINK1 (serine peptidase inhibitor Kazal type 1): (tissue enriched, 61025260.5 Intensity)
- SRM (spermidine synthase): (tissue enriched, 99107895.3 Intensity)
- SRPRB: (group enriched, 100567903.2 Intensity)
- SRRM4: (tissue enriched, 39149.0 Intensity)
- SSR1: (tissue enhanced, 296449156.4 Intensity)
- SSR2: (group enriched, 362385.3 Intensity)
- SSR4: (tissue enhanced, 221537246.8 Intensity)
- ST14: (group enriched, 3448333.4 Intensity)
- ST6GALNAC4: (tissue enriched, 7943.4 Intensity)
- STAG1: (tissue enhanced, 28034000.8 Intensity)
- STT3A: (tissue enhanced, 103173217.5 Intensity)
- STX18 (syntaxin 18): (tissue enhanced, 12835855.0 Intensity)
- SUPT6H: (tissue enhanced, 26607389.0 Intensity)
- SYCN: (tissue enriched, 334445675.9 Intensity)
- SYNE1: (group enriched, 69470962.4 Intensity)
- TAF7L: (tissue enriched, 102372.7 Intensity)
- TARS1 (threonyl-tRNA synthetase 1): (tissue enriched, 212532550.8 Intensity)
- TBC1D22A: (tissue enhanced, 11271200.3 Intensity)
- TBL2: (group enriched, 46111775.2 Intensity)
- TCF25: (tissue enhanced, 3413124.0 Intensity)
- TECPR1: (tissue enhanced, 13243618.0 Intensity)
- TENT5B: (group enriched, 321849.8 Intensity)
- TENT5C: (tissue enhanced, 621271.2 Intensity)
- TEX264: (tissue enriched, 7641862.6 Intensity)
- TM9SF3: (group enriched, 15685647.3 Intensity)
- TMED2: (tissue enhanced, 115173242.4 Intensity)
- TMED3: (group enriched, 15350531.8 Intensity)
- TMED6: (tissue enriched, 3733684.3 Intensity)
- TMEM109: (group enriched, 16423489.5 Intensity)
- TMEM131: (tissue enriched, 142800.2 Intensity)
- TMEM131L: (group enriched, 12635.3 Intensity)
- TMEM134: (group enriched, 1777147.4 Intensity)
- TMEM179B: (group enriched, 5416070.8 Intensity)
- TMEM181: (group enriched, 325516.7 Intensity)
- TMEM201: (tissue enriched, 209665.6 Intensity)
- TMEM208: (group enriched, 888635.0 Intensity)
- TMEM238: (group enriched, 867858.1 Intensity)
- TMEM258: (group enriched, 73829.3 Intensity)
- TMEM59: (group enriched, 271405.8 Intensity)
- TMEM97: (tissue enriched, 36834505.7 Intensity)
- TMX2: (group enriched, 16462940.3 Intensity)
- TOP3B: (group enriched, 204979.2 Intensity)
- TPST2: (tissue enriched, 39474487.2 Intensity)
- TRABD (TraB domain containing): (tissue enhanced, 2651463.8 Intensity)
- TRIM3: (group enriched, 4833674.8 Intensity)
- TRMT61B: (tissue enriched, 99346.2 Intensity)
- TSNAXIP1: (tissue enriched, 665770.8 Intensity)
- TSPAN3: (tissue enhanced, 4657332.7 Intensity)
- TTC38: (group enriched, 101367262.1 Intensity)
- TUBA4B: (group enriched, 17995683.4 Intensity)
- TUSC3 (tumor suppressor candidate 3): (group enriched, 271682.7 Intensity)
- TYW5: (group enriched, 4941653.8 Intensity)
- UBR1: (tissue enhanced, 8836681.4 Intensity)
- UGDH (UDP-glucose 6-dehydrogenase): (group enriched, 490634812.3 Intensity)
- UGGT2: (tissue enriched, 639609.2 Intensity)
- UPF3A: (group enriched, 318814.0 Intensity)
- URB1: (group enriched, 1837442.6 Intensity)
- USP25: (tissue enriched, 16238057.9 Intensity)
- USP48: (tissue enriched, 16768478.1 Intensity)
- UVSSA: (group enriched, 436586.2 Intensity)
- UXS1 (UDP-glucuronate decarboxylase 1): (group enriched, 187839.4 Intensity)
- VARS2: (tissue enhanced, 777380.9 Intensity)
- WDFY3: (tissue enhanced, 10553362.1 Intensity)
- WDR47: (group enriched, 10810714.3 Intensity)
- WDR6: (group enriched, 955510.1 Intensity)
- WDR64: (tissue enriched, 19438.0 Intensity)
- WFIKKN2: (tissue enhanced, 31921.5 Intensity)
- XPNPEP1: (group enriched, 219225852.8 Intensity)
- YARS1: (tissue enhanced, 228167153.9 Intensity)
- ZBTB43: (group enriched, 8577.0 Intensity)
- ZCCHC8: (tissue enhanced, 13617793.1 Intensity)
- ZMPSTE24: (tissue enhanced, 9645054.5 Intensity)
- ZNF514: (group enriched, 246847.8 Intensity)
